thromboxane A2 receptor activity
Macaca mulatta, Gene Ontology annotations

Combining with thromboxane A2 (TXA(2)) and transmitting the signal across the membrane to activate an associated G-protein.

Identifier: GO:0004961
Synonyms: TXA(2) receptor activity; TXA2 receptor activity
Parent terms: is a thromboxane receptor activity
Aspect: molecular function
Evidence codes: IBA biological aspect of ancestor

Genes annotated directly (1):
- TBXA2R (thromboxane A2 receptor): enables, IBA
